Organism: Macaca mulatta
Source: Gene Ontology annotations
Aspect: cellular component
Evidence codes: IEA electronic annotation

Genes annotated directly (1):
- GRIK2 (glutamate ionotropic receptor kainate type subunit 2): is active in, IEA

GO term: mossy fiber rosette
A synapse of a mossy fiber onto the dendrite of a granule cell; each mossy fiber can have up to 50 rosettes.
Identifier: GO:0097471
Synonyms: cerebellar mossy fiber to granule cell synapse
Parent terms: is a asymmetric synapse
